Organism: Homo sapiens
Source: Comparative Toxicogenomics Database

Therapeutic target genes (4):
- ANGPT1 (angiopoietin 1): PMID 30476904
- BDNF (brain derived neurotrophic factor): PMID 21087489
- FGF2 (fibroblast growth factor 2): PMID 21087489
- LAMC1 (laminin subunit gamma 1): PMID 30476904

Marker or mechanism genes (18):
- MAPK3 (mitogen-activated protein kinase 3): PMID 19402951
- ITGB4 (integrin subunit beta 4): PMID 12851778
- APP (amyloid beta precursor protein): PMID 27567873
- SOD1 (superoxide dismutase 1): PMID 24918341, 29434186
- KCNK3 (potassium two pore domain channel subfamily K member 3): PMID 18671295
- MAPK1 (mitogen-activated protein kinase 1): PMID 19402951
- ITGA5 (integrin subunit alpha 5): PMID 12851778
- GRM8 (glutamate metabotropic receptor 8): PMID 11226630
- ITGA1 (integrin subunit alpha 1): PMID 12851778
- ITGB3 (integrin subunit beta 3): PMID 12851778
- ITGA4 (integrin subunit alpha 4): PMID 12851778
- GFAP (glial fibrillary acidic protein): PMID 12183020
- TNFRSF21 (TNF receptor superfamily member 21): PMID 24113175
- LEPR (leptin receptor): PMID 29191728
- TNR (tenascin R): PMID 15120744
- PSEN1 (presenilin 1): PMID 27567873
- ITGB1 (integrin subunit beta 1): PMID 12851778
- ITGA2 (integrin subunit alpha 2): PMID 12851778

Disease: Gliosis
Identifier: MESH:D005911
